# LIN28B (lin-28 RNA binding posttranscriptional regulator B)

Organism: Homo sapiens
Source: ChEA3 tissue library, ovary
Content: genes co-expressed with the factor in samples of this tissue

Co-expressed genes (300):
NF1P8, CH17-262O2.1, LHX8, SGCZ, AC010091.1, HTR1F, AC006026.9, HMGB3P18, SPANXN2, ANO3, GCG, MAB21L1, RPS26P4, PDE4DIPP1, CTD-2126E3.5, TERF1P2, RP11-669B18.1, NAALAD2, NES, GABRG2, FREM2, SLC10A4, RGS21, LRRC7, FBP2,
VIP, CYSLTR2, LBX1, TEX15, SYCP2L, HGF, DDX43P3, GLI1, TENT5D, MEIOB, RP11-157L3.9, ZAR1, CXADRP3, SHISAL2B, ODAM, ADAMTS20, ARMC12, RNASEH1P1, COLGALT2, CXorf65, MYH15, FAM133A, KRT222, BRINP3, HAPLN1,
FOLH1B, RSU1P1, OR11K1P, FREM1, ARMC9, GFY, TDRD3, PRAMEF8, HTR2B, HTR1E, NXF5, CHD1L, PLPPR3, PBX3, WIF1, GPHRA, LINC00265-3P, PEBP1P1, EMBP1, GPC5, RP11-578F21.6, CLCN3P1, KERA, RP11-754I20.1, C1orf185,
AC018865.11, CARD18, HNRNPCP2, HOXB9, OR4F2P, LIPI, CDC42EP5, VWA8, OR11H6, ARMCX2, ADGRF5P2, NLGN1, TPTE2P1, CNTNAP5, RP3-401D24.1, NAA16, BMS1P8, ABCC6P1, SLC30A8, OVCH2, KCNJ1, AC004980.8, POTEC, CUBN, SERPINE3,
OR11H7, SSU72L3, ZNF728, PCDH15, ABCC11, PGPEP1L, GPRC6A, IGF2BP1, SSU72L5, FOXN4, RP11-776K3.1, OR1F1, CDH12P2, OR13C5, ANKRD31, MAB21L2, NF1P10, CIMIP6, NPIPB9, MBD3L5, RP11-746P2.3, GNG8, HFM1, RPL23AP45, FSIP1,
VMO1, TPTE, SLCO6A1, TOX, TACR3, OR5AU1, MTND4P24, HPSE2, PLPPR5, ZNF658B, LUZP4, HNRNPA3P4, OR4K8P, CFAP47, ABBA01000934.1, BMS1P13, ANKRD18B, PAX6, RIPPLY2, AC093616.4, DAZL, RP11-656G20.1, RP11-294C11.11, PLCH1, BMS1P10,
PDE6C, ANAPC1, NEXMIF, CNTN6, ITGB1BP2, RP11-403I13.4, ZNF679, RERGL, CNTNAP3P2, NCAN, SPANXN4, GTF2IP3, SDR16C6P, GAP43, TAFA4, RP11-341D18.2, TAF1A, LRIT3, ANKRD20A17P, RP11-111F5.5, MORC1, COL21A1, ARHGAP19, AMBN, CC2D2B,
CTBP2P1, TRIM53CP, CTNNA3, AC243790.1, MEST, NF1P2, SLC25A31, DEFB109B, TPTE2, CALR3, IGKV5-2, CTC-471J1.10, CHIAP3, SPINK14, SEMG1, MYO1H, ASIC5, DZIP3, RP11-294C11.8, POTEB, DCT, RP11-585F1.6, UOX, RP11-294C11.1, SMG1P5,
HNRNPCL2, NF1P1, FRMD7, SLC26A5, PPIAL4E, ANKRD20A1, DEFB109A, PLSCR5, BMS1P16, OR10A4, CH17-13I23.1, ADH5P4, ADAM7, UGT2B25P, CTXN2, POTEB2, TNNI3K, TPTE2P3, SLC5A4, OR4F21, SPMIP7, GABRR3, RP4-614C10.3, AC104389.32, OR56A5,
RP11-1396O13.14, RP11-213G2.3, TARDBPP2, OR10K1, DEFB108A, OR10J3, UGT2B28, SLC5A12, BP-2189O9.2, OR2T2, OR10J1, MTCO3P23, CCDC63, OR10J4, GOLGA8DP, TSBP1, AC068279.3, CPO, TNP1, OR4H12P, LRRC72, SLC9B1P4, OR10A5, OR4Q3, OR2M1P,
OR10K2, OR2M3, OR52N1, TRIM51G, KRTAP21-1, OR2T4, DDX4, OR51G1, UBTFL5, CASP1P2, OR6K4P, C9orf43, RP11-481N16.1, KIR3DL1, ZNF72BP, RP11-294C11.9, GSTA12P, PPP1R3A, OR6C4, RP11-626K17.5, RIT2, SLC9B1P3, OR56A3, RP11-119D9.4, MROH9,
TCP11X3P, RP11-72M10.2, OR1L4, CH17-264B6.4, OVOS2P, OR4C5, TAS2R16, RP13-157F18.2, IMPG1, OR6K3, TCP11X1, NXPH1, OR4F3, FRMPD2B, OR52D1, PPIAL4F, PTPN20CP, UGT2B24P, IL22, NBPF6, CSN2, OR1Q1, RP11-79C23.1, OR4F17, AGAP4
